Set: hemidesmosome
Species: Homo sapiens
Database: Harmonizome dataset COMPARTMENTS Text-mining Protein Localization Evidence Scores
Description: A cell-substrate junction that forms a point of contact between the basal surface of epithelial cells and the basal lamina. Morphologically resembles desmosomes; attached to intermediate filaments. (Gene Ontology, GO_0030056)
Set type: cellular component
Association: protein-cellular component associations from automated text-mining of biomedical literature
Measurement: association by text-mining

Genes (109):
COL17A1, COL7A1, ITGB4, ITGA6, LAMB3, LAMC2, DST, PLEC, LAMB2, KRT3, LAMA3, DSP, CD79A, FN1, DSG3, DSG1, KRT14, IVL, NID1, FLG, KRT12, PPL, KRT4, EIF6, DSC2,
LORICRIN, TGFBI, FERMT1, CD151, LAD1, MRPL12, ITGA3, ELANE, MACF1, FLII, VCL, DSC3, EVPL, MUC21, CDH1, GPC6, EIF1, MMP9, DSG2, CADM4, BCAM, BHLHE23, MST1, EGFR, TNC,
MUC4, ERBB3, SOX18, ERBIN, SACS, ITGB6, ASB14, HLA-DRB1, MUC5B, LPP, APLF, ITGA9, KRT10, KRT13, KRT1, KANK1, SFN, KRT5, BNC1, JUP, TP63, MALL, FGF7, ITGB2, BHLHE22,
TMPRSS15, GPR83, GSN, GRB2, ERBB2, TFDP3, FBLIM1, HUWE1, DSC1, FBN1, HOXC8, SCRIB, MMP2, KRT19, ECM1, HDAC4, SRRM1, LHX2, HOXA5, ITGB7, ITGB8, PKP3, MBTPS2, PLG, LAMC1,
FCGRT, PINX1, LDB1, DDN, IL1A, CDSN, CLCN2, ABCA12, EREG
